# STK3

Organism: Homo sapiens
Source: Harmonizome dataset KEA Substrates of Kinases
Set type: kinase
Association: substrate-kinase associations from low-throughput or high-throughput phosphoproteomics data
Measurement: association by data aggregation

serine/threonine kinase 3. This gene encodes a serine/threonine protein kinase activated by proapoptotic molecules indicating the encoded protein functions as a growth suppressor. Cleavage of the protein product by caspase removes the inhibitory C-terminal portion. The N-terminal portion is transported to the nucleus where it homodimerizes to form the active kinase which promotes the condensation of chromatin during apoptosis. Multiple transcript variants encoding different isoforms have been found for this gene. [provided by RefSeq, Jan 2012] (NCBI Entrez Gene Database, 6788)

Genes (10):
- ABL1 (ABL proto-oncogene 1, non-receptor tyrosine kinase)
- LATS1 (large tumor suppressor kinase 1)
- MOB1A (MOB kinase activator 1A)
- MOB1B (MOB kinase activator 1B)
- NEK2 (NIMA related kinase 2)
- SAV1 (salvador family WW domain containing protein 1)
- STK24 (serine/threonine kinase 24)
- STK3 (serine/threonine kinase 3)
- STK38L (serine/threonine kinase 38 like)
- YAP1 (Yes1 associated transcriptional regulator)

Link: http://www.ncbi.nlm.nih.gov/gene/6788
